# HP_PARATHYROID_CARCINOMA

Organism: Homo sapiens
Source: MSigDB 2026.2.Hs, Human Phenotype Ontology

Parathyroid carcinoma. A malignancy of the parathyroid glands. Parathyroid carcinoma usually secretes parathyroid hormone, leading to hyperparathyroidism. [https://orcid.org/0000-0002-0736-9199]

Members (5):
CDC73 CDKN1B CDKN2B GCM2 MEN1

Exact source: HP:0006780
